Gene list: decreased brown adipose tissue amount
Species: Mus musculus (genes given as human orthologs)
Database: Harmonizome dataset MPO Gene-Phenotype Associations
Description: reduced quantity of the thermogenic form of adipose tissue that is composed of brown adipocytes (Mammalian Phenotype Ontology, MP_0001780)
Link: http://www.informatics.jax.org/searches/Phat.cgi?id=MP:0001780
Set type: phenotype
Association: gene-phenotype associations from phenotyping studies of knockout mice
Measurement: association by various assays depending on phenotype

Genes (44):
APOE, ADIPOR2, ZDHHC13, NCOA3, NR2C2, PDS5B, CBL, GPR68, PRKG1, PNN, POU3F2, LPIN1, LGALS12, LIPA, ADAM12, MARK2, AKT2, SRA1, SERTAD2, CIDEA, GNAS, GCGR, MARK3, FABP3, MLXIPL,
CEBPA, PLIN1, HTR2C, PPARG, DOK1, G0S2, ARID5B, LCLAT1, GPD2, ACTA1, STAG1, PDS5A, SIK3, NIPBL, AGPAT2, AMER1, ITPRID2, BSCL2, NPY6RP
